# diadenosine triphosphate catabolic process

Organism: Candida dubliniensis CD36
Source: Gene Ontology annotations
Aspect: biological process
Evidence codes: IEA electronic annotation

The chemical reactions and pathways resulting in the breakdown of diadenosine triphosphate, a derivative of the nucleoside adenosine with three phosphate groups attached.

Genes annotated directly (1):
- CD36_86130 (HIT family protein): acts upstream of or within, IEA

Identifier: GO:0015964
Synonyms: diadenosine triphosphate breakdown; diadenosine triphosphate catabolism; diadenosine triphosphate degradation
Parent terms: is a diadenosine polyphosphate catabolic process
